prednisolone pharmacodynamics pathway
Homo sapiens, Rat Genome Database Pathway Ontology annotations

The pathway of prednisolone-target interaction and of the biochemical or physiological responses to drug. used to treat a wide range of inflammatory and autoimmune conditions, and also allergic reactions. Genetic variations can cause differences in the response of the organism to the drug.

Identifier: PW:0002487
Parent terms: is a prednisolone drug pathway
Evidence codes: EXP inferred from experiment

Genes annotated directly (2):
- HSP90AA1 (heat shock protein 90 alpha family class A member 1): EXP from SMPDB
- NR3C1 (nuclear receptor subfamily 3 group C member 1): EXP from SMPDB
